Organism: Homo sapiens
Source: ChEA3 tissue library, fibroblast
Content: genes co-expressed with the factor in samples of this tissue

Co-expressed genes (300):
RP13-77O11.8, SSX15P, WNT6, SSX1, UNCX, SSX19P, CRHR1, LY6H, ADGRB1, CRTAC1, PRAMEF4, AC138647.1, SSTR5, BHLHE23, PRAMEF7, SCGB1C2, MBD3L4, PRAMEF2, TPSP2, PRSS29P, TRIM53CP, PRAMEF6, RP11-312B18.1, SS18, PRAMEF11,
PAX7, SCGB1C1, GCGR, LA16C-349E11.1, PADI2, HMX1, TMEM132E, KRTAP6-1, AL133247.3, IGHV3-75, RP11-529A4.5, FABP12P1, RP11-373D7.1, RP11-488I4.2, IGHVIII-47-1, RP11-507F16.1, AC007908.1, RP11-776A13.4, IGLVVI-25-1, IGHV3-47, AC107399.1, RP11-192I24.1, PRAMEF10, AL591704.9, AC133104.2,
RP1-269O5.3, RP6-166C19.22, TPPP, RP11-384D10.1, IGLVIV-65, LINC03052, PRAMEF28P, TUBB1P2, RP4-655L22.5, RP11-856M7.7, CDY8P, RP11-317P15.6, RP11-14J7.1, OR4R1P, IGLVI-68, RP11-215I16.1, KRTAP22-1, RP11-796L2.1, CTD-3073N11.5, TRBV3-2, RP4-724P12.2, IGHVII-78-1, RPL32P14, SNRPFP3, UBE2V1P10,
CTD-2151A2.3, IGHV3-25, RAB9AP2, RAB9AP5, TSPY14P, RP11-101B14.4, RP11-432M8.20, RP11-17E15.1, RP11-536P16.3, RP4-657M3.2, RP11-373F14.2, CTB-83J4.3, IGHJ2P, IGHVII-26-2, IGHVII-33-1, IGLV3-30, RP11-163I18.2, CDY2B, IGLVIV-59, CYP3A54P, GU182351.11, IGHVII-53-1, IGHV1OR16-4, IGHD2OR15-2A, IGHD2OR15-2B,
AC007967.2, KRTAP20-4, TSPY23P, MTCO1P56, RP11-139F9.1, RP11-344N17.13, RP11-42I10.3, RP11-790L1.3, RP11-812E19.12, YWHAEP2, AP000567.27, AC005042.1, AC006499.9, AC007322.5, AC008622.1, AC008641.1, AC008746.10, AC010154.2, AC010518.3, AC011380.1, AC012363.1, AC015818.6, AC016734.1, AC017019.1, AC018902.1,
AC022210.1, AC026449.1, AC055866.1, AC063956.1, AC063956.2, AC069499.1, AC073130.2, AC087499.8, AC098784.1, AC104581.1, AC105009.1, AL135842.1, AL138751.1, AL158839.1, AL162426.1, AL356135.1, AP001888.1, CH17-184J24.3, CH17-184J24.4, CH17-184J24.5, CH17-212P11.6, CH17-220P3.1, CH17-220P3.2, CH17-220P3.3, CR759815.1,
CR847794.1, CT476828.1, CT476828.10, CT476828.12, CT476828.13, CT476828.14, CT476828.15, CT476828.16, CT476828.17, CT476828.18, CT476828.19, CT476828.2, CT476828.23, CT476828.24, CT476828.25, CT476828.3, CT476828.4, CT476828.6, CT476828.7, CT476828.8, CT476828.9, CTD-2057D4.2, CTD-3216D2.4, CYP3A137P, DASS-397D15.4,
DASS-397D15.5, DEFA1B, DUX4L12, FAM197Y1P, GS1-388B5.8, GU182339.6, GU182343.5, GU182352.6, GU182354.3, GU182354.5, GU182358.3, HCG19P, HLA-N, IGHD1-1, IGHD1-14, IGHD1-20, IGHD1-26, IGHD1-7, IGHD1OR15-1A, IGHD1OR15-1B, IGHD2-15, IGHD2-2, IGHD2-21, IGHD2-8, IGHD3-10,
IGHD3-16, IGHD3-22, IGHD3-3, IGHD3-9, IGHD3OR15-3A, IGHD3OR15-3B, IGHD4-11, IGHD4-17, IGHD4-23, IGHD4-4, IGHD4OR15-4A, IGHD4OR15-4B, IGHD5-12, IGHD5-18, IGHD5-24, IGHD5-5, IGHD5OR15-5A, IGHD5OR15-5B, IGHD6-13, IGHD6-19, IGHD6-25, IGHD6-6, IGHD7-27, IGHJ1, IGHJ1P,
IGHJ2, IGHJ6, IGHV1-14, IGHV1OR16-2, IGHV3-37, IGHV3-52, IGHV3-54, IGHV3-65, IGHVII-62-1, IGHVII-65-1, IGHVIII-11-1, IGHVIII-22-2, IGHVIII-5-2, IGKV2-36, IGKV2-38, IGKV2-4, IGKV3-34, KB-1582A10.2, KRT18P53, KRTAP19-11P, MAS1LP1, MICG, MRPS5P3, MTND1P1, NMTRS-TGA3-1,
OR2AQ1P, OR2T7, PRR20FP, RBMY2YP, RP1-197O17.3, RP1-66C13.2, RP11-1437A8.2, RP11-1437A8.7, RP11-145M9.2, RP11-147B8.3, RP11-157B13.10, RP11-168J5.2, RP11-23E10.5, RP11-23E10.7, RP11-324E6.8, RP11-32B5.4, RP11-366N18.5, RP11-395E19.5, RP11-417P24.1, RP11-432M8.4, RP11-467N20.8, RP11-468N14.3, RP11-468N14.8, RP11-483E23.10, RP11-483E23.12,
RP11-529J17.5, RP11-536P16.11, RP11-552E4.4, RP11-552J9.13, RP11-564H18.1, RP11-56L13.6, RP11-586K12.7, RP11-726G23.8, RP11-932O9.3, RP4-608O15.3, RP4-655C5.7, RP5-905H7.6, RP6-166C19.12, RP6-166C19.13, RP6-166C19.15, RP6-166C19.16, RP6-166C19.17, RP6-166C19.18, RP6-166C19.19, RP6-166C19.20, RP6-166C19.21, RP6-166C19.23, RPL41P1, SPDYE13, ELOCP13

Transcription factor: NKX1-1 (NK1 homeobox 1)
